Organism: Macaca mulatta
Source: Gene Ontology annotations
Aspect: biological process
Evidence codes: IEA electronic annotation

Genes annotated directly (1):
- HDAC1 (histone deacetylase 1): involved in, IEA

GO term: fungiform papilla formation
The developmental process pertaining to the initial formation of a spongiform papilla from unspecified parts. The fungiform papilla is a mushroom-shaped papilla of the tongue.
Identifier: GO:0061198
Parent terms: is a anatomical structure formation involved in morphogenesis; part of fungiform papilla morphogenesis
